Organism: Homo sapiens
Source: miEAA, miRTarBase mature

microRNAs (1):
hsa-miR-124-3p

microRNA set: MSRA
